microRNA set: negative regulation of endoplasmic reticulum stress-induced neuron intrinsic apoptotic signaling pathway (GO:1903382)
Species: Mus musculus
Database: miEAA, GO Annotations indirect mature

microRNAs (1):
- mmu-miR-15a-5p
